# Insulin

Organism: Homo sapiens
Source: Harmonizome dataset dbGAP Gene-Trait Associations
Set type: trait
Association: gene-trait associations curated from genetic association studies
Measurement: genetic association by data aggregation from genome-wide association and other genetic association studies

Genes (89):
- ITGBL1 (integrin subunit beta like 1)
- NRG1 (neuregulin 1)
- WWOX (WW domain containing oxidoreductase)
- PALLD (palladin, cytoskeletal associated protein)
- TRRAP (transformation/transcription domain associated protein)
- AGPS (alkylglycerone phosphate synthase)
- ACBD6 (acyl-CoA binding domain containing 6)
- LRRTM4 (leucine rich repeat transmembrane neuronal 4)
- ULK4 (unc-51 like kinase 4)
- DMD (dystrophin)
- ZNF286B (zinc finger protein 286B (pseudogene))
- FAT3 (FAT atypical cadherin 3)
- LRP1B (LDL receptor related protein 1B)
- PANK1 (pantothenate kinase 1)
- THRB (thyroid hormone receptor beta)
- F9 (coagulation factor IX)
- IKZF2 (IKAROS family zinc finger 2)
- ANK1 (ankyrin 1)
- EIPR1 (EARP complex and GARP complex interacting protein 1)
- SASH1 (SAM and SH3 domain containing 1)
- NIBAN1 (niban apoptosis regulator 1)
- HHLA2 (HHLA2 member of B7 family)
- CCDC88C (coiled-coil and HOOK domain protein 88C)
- MAP2 (microtubule associated protein 2)
- CYP2U1 (cytochrome P450 family 2 subfamily U member 1)
- DAB2 (DAB adaptor protein 2)
- TAFA2 (TAFA chemokine like family member 2)
- PITRM1 (pitrilysin metallopeptidase 1)
- ADAM10 (ADAM metallopeptidase domain 10)
- KIF1B (kinesin family member 1B)
- TCP1P2 (t-complex 1 pseudogene 2)
- PFKP (phosphofructokinase, platelet)
- ALK (ALK receptor tyrosine kinase)
- PRKN (parkin RBR E3 ubiquitin protein ligase)
- MBOAT1 (membrane bound glycerophospholipid O-acyltransferase 1)
- SUPT3H (SPT3 homolog, SAGA and STAGA complex component)
- RUNX2 (RUNX family transcription factor 2)
- GPA33 (glycoprotein A33)
- CAPZB (capping actin protein of muscle Z-line subunit beta)
- GDPD4 (glycerophosphodiester phosphodiesterase domain containing 4)
- PHTF2 (putative homeodomain transcription factor 2)
- BCAT1 (branched chain amino acid transaminase 1)
- FYN (FYN proto-oncogene, Src family tyrosine kinase)
- MINDY2 (MINDY lysine 48 deubiquitinase 2)
- ITPR1 (inositol 1,4,5-trisphosphate receptor type 1)
- KALRN (kalirin RhoGEF kinase)
- ACOX1 (acyl-CoA oxidase 1)
- CFAP100 (cilia and flagella associated protein 100)
- ASTN2 (astrotactin 2)
- HOMER3 (homer scaffold protein 3)
- HERPUD2 (HERPUD family member 2)
- FDX1 (ferredoxin 1)
- SYN3 (synapsin III)
- SCAI (suppressor of cancer cell invasion)
- AIG1 (androgen induced 1)
- RBM19 (RNA binding motif protein 19)
- KRT71 (keratin 71)
- ME3 (malic enzyme 3)
- ASB7 (ankyrin repeat and SOCS box containing 7)
- NACC2 (NACC family member 2)
- LIN7B (lin-7 cell polarity scaffold B)
- SCN9A (sodium voltage-gated channel alpha subunit 9)
- LRRC4C (leucine rich repeat containing 4C)
- ITPR2 (inositol 1,4,5-trisphosphate receptor type 2)
- FLVCR1 (FLVCR choline and heme transporter 1)
- KCNK3 (potassium two pore domain channel subfamily K member 3)
- KIF26B (kinesin family member 26B)
- CDH23 (cadherin related 23)
- TNRC6B (trinucleotide repeat containing adaptor 6B)
- PTPRD (protein tyrosine phosphatase receptor type D)
- NT5DC1 (5'-nucleotidase domain containing 1)
- STAT4 (signal transducer and activator of transcription 4)
- SPATA41 (spermatogenesis associated 41)
- EPHB2 (EPH receptor B2)
- SH3RF1 (SH3 domain containing ring finger 1)
- WIPF1 (WAS/WASL interacting protein family member 1)
- SORCS2 (sortilin related VPS10 domain containing receptor 2)
- PRKG1 (protein kinase cGMP-dependent 1)
- HMMR (hyaluronan mediated motility receptor)
- CCBE1 (collagen and calcium binding EGF domains 1)
- PTPN12 (protein tyrosine phosphatase non-receptor type 12)
- DNAJC15 (DnaJ heat shock protein family (Hsp40) member C15)
- SLTM (SAFB like transcription modulator)
- WLS (Wnt ligand secretion mediator)
- FZD4 (frizzled class receptor 4)
- RNF217 (ring finger protein 217)
- RALGPS2 (Ral GEF with PH domain and SH3 binding motif 2)
- ANGPTL1 (angiopoietin like 1)
- VRK2 (VRK serine/threonine kinase 2)
